microRNA set: C2CD3
Species: Homo sapiens
Database: miEAA, miRTarBase mature

microRNAs (1):
hsa-miR-335-5p
